retinitis pigmentosa 12
Homo sapiens, GenCC gene-disease validity submissions

Identifier: MONDO:0010818

Genes (1):
- CRB1 (crumbs cell polarity complex component 1): strong (autosomal recessive, Labcorp Genetics (formerly Invitae)) PMID:10508521 PMID:11389483; definitive (autosomal recessive, G2P) PMID:10508521 PMID:11231775
